Organism: Homo sapiens
Source: Harmonizome
Sets of genes/proteins extracted from pathway figures in research publications using optical character recognition, updated for 2024

AMFR, BAD, RAC1 (PMC2633249__F3; Enzymatic function of multiple origins regulates the progression of colorectal cancer and the development of metastases (Pathway Figure Optical Character Recognition, ))
ACY1, GAL, LPL, PLG (PMC120783__F7; GPI biosynthetic pathways in T (Pathway Figure Optical Character Recognition, ))
JUN, RHOA (PMC1531665__F4; TGFB1-induced Erk activation and EMT being blocked by U0126 (Pathway Figure Optical Character Recognition, ))
EGF, IGF1, JUN, SRC (PMC10526871__F3; Nuclear Estrogen Receptors in Prostate Cancer: From Genes to Function (Pathway Figure Optical Character Recognition, ))
CAT, NQO1, OGA, OGT (PMC10558709__F7; The main findings on HMEC-1 (Pathway Figure Optical Character Recognition, ))
BCL2, JAK2, TPO (PMC3127159__F2; TPO signaling pathway (Pathway Figure Optical Character Recognition, ))
CDH1, CDH2, PTEN (PMC10571545__F5; TF–FVIIa–driven PAR2 activation triggers EV generation from human TNBC cells, which promotes EMT in non–metastatic breast cancer cells, leading to the induction of proliferation, migration, invasion, and anti–apoptosis (Pathway Figure Optical Character Recognition, ))
PDK1, RHEB, SKI, TSC1, TSC2 (PMC11277110__F2; Roles of miRNAs involved in the developmental growth and apoptosis of Drosophila (Pathway Figure Optical Character Recognition, ))
IRAK1, IRAK4, MYD88, RELA, RELB, TRAF6 (PMC2238720__F2; Monarch-1/PYPAF7 and other CATERPILLER (CLR, NOD, NLR) proteins with negative regulatory functions (Pathway Figure Optical Character Recognition, ))
BMP1, CAT, CAV3, LRP5, LRP6, MSC (PMC10938139__F1; Research progress of periostin and osteoporosis (Pathway Figure Optical Character Recognition, ))
CRB3, MST1, SMAD2, SMAD3 (PMC3168773__F2; Functional relationship linking Crb proteins to the SWH pathway (Pathway Figure Optical Character Recognition, ))
FOXP3, LAT, LCK, ORAI1 (PMC2574011__F1; Store-operated Ca2+ entry in T cells (Pathway Figure Optical Character Recognition, ))
JAK2, PDK1, STAT3 (PMC3148591__F2; Major signaling pathways of IPC- and Ipost-mediated protection against cardiac cell death (Pathway Figure Optical Character Recognition, ))
EBP, STAT3, TRO (PMC2829627__F3; PPARG agonists inhibit Stat3-mediated IL-6 gene expression in myeloma cells (Pathway Figure Optical Character Recognition, ))
ACE2, IL6, NLRP3, NOX1, STAT3, TLR4 (PMC10875085__F1; Mechanisms for S protein-induced lung injury (Pathway Figure Optical Character Recognition, ))
AR, CD28, CD4 (PMC2908016__F2; Therapeutic HPV vaccines (Pathway Figure Optical Character Recognition, ))
CDK2, CDK4, CDK6 (PMC3136711__F2; Qu on cell cycle (Pathway Figure Optical Character Recognition, ))
CD34, MTOR, TF, TNF, VEGFC (PMC10215824__F3; Obesity-altered adiponiche and tumour development: some novel proposed mechanisms in mature adipocytes and precursor cells (Pathway Figure Optical Character Recognition, ))
ING2, MUS81, OGG1, RAD1 (PMC126023__F7; Endogenous DNA abasic sites cause cell death in the absence of Apn1, Apn2 and Rad1/Rad10 in Saccharomyces cerevisiae (Pathway Figure Optical Character Recognition, ))
MTOR, MYC (PMC10778012__F1; Oncogenic signaling can drive changes in the transcription of tRNA genes (Pathway Figure Optical Character Recognition, ))
HFE, MAL, MYD88, TLR2, TLR3, TLR4 (PMC3035137__F2; Effects of Hfe deficiency and the associated low hepcidin and intracellular iron levels on macrophage TLR4 signaling (Pathway Figure Optical Character Recognition, ))
ACD, RARA, SMO (PMC2806370__F3; Pathway deregulation in ovarian cancer (Pathway Figure Optical Character Recognition, ))
AR, ATR, MMP9, SRC (PMC11278074__F1; Therapeutic approaches to vascular Ehlers–Danlos syndrome (Pathway Figure Optical Character Recognition, ))
CYP2B6, CYP2C19, CYP2C9, CYP2D6, CYP3A4 (PMC2998292__F2; Pathway Analysis Models for the Tamoxifen (TAM) Pathway tested with data from the Placebo (P) and Tamoxifen (T) arms (Pathway Figure Optical Character Recognition, ))
FADS1, FADS2, GLA (PMC10142983__F6; Therapy-Resistant Acute Myeloid Leukemia Stem Cells Are Resensitized to Venetoclax + Azacitidine by Targeting Fatty Acid Desaturases 1 and 2 (Pathway Figure Optical Character Recognition, ))
APC, CDH1, KLF4, SMAD2, SMAD3 (PMC3044944__F6; Hypothetic model for TGF-Beta-regulated KLF4 proteolysis (Pathway Figure Optical Character Recognition, ))
ATF3, ATF4, EIF2A, STC2 (PMC3224136__F7; Schematic pathway showing a possible role for STC2 in affecting the PERK signalling pathway (Pathway Figure Optical Character Recognition, ))
ADSL, GMPS, PRPS1 (PMC2643067__F1; De novo purine biosynthesis pathway (Pathway Figure Optical Character Recognition, ))
IL13RA1, SLC3A2, SLC7A11, SOCS1, STAT6 (PMC10950698__F9; IL-13 facilitates ferroptotic death in asthmatic epithelial cells via SOCS1-mediated ubiquitinated degradation of SLC7A11 (Pathway Figure Optical Character Recognition, ))
CCR2, CCR5, MT-CO2, MTOR, STAT3 (PMC10539698__F3; Emerging roles of metabolism in the crosstalk between breast cancer cells and tumor-associated macrophages (Pathway Figure Optical Character Recognition, ))

Collection: PFOCR Pathway Figure Associations 2024
